Organism: Homo sapiens
Source: ChEA3, GTEx co-expression library
Content: the 300 genes whose expression follows the factor's most closely across GTEx samples

Co-expressed genes (300):
ZNF311 WDR27 U2SURP SENP6 CEP95 CREBZF ZNF662 METTL3 ZBED5 ZMYM1 ZNF518A ZNF577 RBM25 CPSF6 PAXBP1 NUP160 SMC5 SREK1 POLI SRSF11 TTC17 DMTF1 NPHP3 CDK13 WDR11
PRP4K HNRNPA1 MON2 ZNF618 HNRNPA3 RBM39 GATAD1 LUC7L2 MED23 MSANTD2 CCNT2 CCNL2 PRPF3 TIA1 MTA1 CTTN ACOT8 RBMX RBM5 ZNF559 BCLAF1 ZNF354B ZNF207 ZRANB2 SFPQ
ZNF496 SRRM1 TTC14 TMEM147-AS1 YTHDC2 POFUT2 ZNF783 EVC ZFP62 ZNF599 COMMD9 UBE2Q2P1 NCBP3 ZNF665 UHRF2 MYSM1 CEP290 GOLGA8A NFATC4 ZNF514 RYK CHD6 HNRNPDL KLF3-AS1 LENG8
MTR ASXL1 ITFG2 SENP7 ANKRD36 ZNF841 ZNF512 PIBF1 WDR19 NKTR DDX39B KHDC4 GABPB2 TULP3 CENPC PNN FUBP1 HAGH SPART-AS1 ZFC3H1 QSER1 RPL5 PCOLCE-AS1 HNRNPH1 UBE2M
CCAR1 NUP54 GFOD3P ANKRD36B ZSCAN12 SMARCAD1 ZNF572 ACIN1 ZNF354C CCM2 SRSF1 FUBP3 RBM19 SRSF6 SLC24A1 TARDBP COL16A1 TMEM98 ZNF83 PI4KB AP3S2 CCDC14 HAUS5 ZNF502 WDR75
PINK1 PRDM5 CTBP2 ZNF782 TOMM40L EP400 DDX17 TASOR ZKSCAN8 ZNF135 NDUFA2 ZNF251 ZNF214 ANAPC4 TTC1 ZNF558 ZNF345 PIGO WDR73 PPIL4 RPL17 TMEM198B FKBP7 PAN3 PSMA3-AS1
ZNF32-AS2 PPWD1 GPKOW TASOR2 DCAF16 CAD SF3B1 UNK ZNF140 GANAB FKTN THOC1 MAML1 RUSF1 TTC28 HNRNPH3 EVC2 PTK7 GSK3A MSH6 USP40 SPICE1 NR2F2-AS1 ACOT13 OBSL1
MXRA8 SNHG32 TAF1C FNBP4 CDAN1 SEC31A SRRM2 PNISR PKN2 CEP44 ARGLU1 BDP1 CREB3L2 SNRNP25 BID ZNF790-AS1 VPS54 AHSA2P ZNF678 ZNF578 LAGE3 SLC25A21-AS1 NDUFA7 GHITM ILF3
TUBA4A GDE1 ARMCX4 DNAJC10 TPRG1L TUSC2 ATPAF1 CEP120 TRIP6 BNC2 TRMT13 SMAD5 ATP6V1E1 SS18 RITA1 YTHDC1 POGZ CPLANE1 MYPOP AKIRIN2 FER HEMK1 LRRC41 CLK2 ACYP2
NDUFS3 STUB1 ALG13 DCAF17 GOLGA8B NR2F2 TAF1 PIAS3 ZSCAN23 POLR2J HNRNPM PRKCI PLXNB2 DDX42 ZNF384 DTWD1 ZNF12 HGSNAT CARF BABAM1 DDA1 PPP6R3 ARID4B ZNF471 GPATCH2
SRSF2 NUMA1 LSM10 PAWR ZNF876P VPS13B TIMM17B TSHZ3 NEAT1 THBS3 C2CD2L SRSF3 LIN7B ZDHHC1 ZNF202 FLNB FAM76B GLT8D2 CLN5 CCDC66 SHPRH DUBR ZBTB26 SRSF5 KMT5B
MIPOL1 FUS GLG1 LATS1 ZNF660 GAS5 ZNF676 ZNF736 OFD1 EXOSC10 TMEM267 DIDO1 ISLR ZNF347 RPL3 ZMYM4 ZNF268 HIGD2A ATP6V0D1 UBL7 DHX15 CNTLN EEF1AKMT3 SECISBP2 RPL32P3

Transcription factor: ZNF300 (zinc finger protein 300)
